Phenotype: increased size of the mitotic spindle
Species: Xenopus laevis
Database: Xenbase phenotype annotations
Description: An increase in the size of the mitotic spindle.
Identifier: XPO:0130732
Synonyms: enlarged mitotic spindle

Genes whose perturbation gives this phenotype (1):
- myo10.2.S (myosin 10, gene 2 S homeolog): morpholino injection PMID:22406140
